Organism: Mus musculus
Source: Mouse Genome Informatics, Mammalian Phenotype annotations of single-gene genotypes

Genes whose perturbation gives this phenotype (2):
- Zfp521 (zinc finger protein 521): Zfp521<tm2Ngc>/Zfp521<+> PMID:21173110
- Fgfr3 (fibroblast growth factor receptor 3): Fgfr3<tm1.1Iwa>/Fgfr3<+> PMID:11406607

Phenotype: increased hyoid bone size
greater size of the U-shaped bone lying between the mandible and the larynx that supports the tongue muscles
Identifier: MP:0009911
Synonyms: enlarged hyoid bone; enlarged lingual bone; enlarged tongue bone; increased lingual bone size; increased tongue bone size
Parent terms: is a abnormal hyoid bone morphology
